eukaryotic translation initiation factor 3 complex, eIF3e
Schizosaccharomyces pombe, Gene Ontology annotations

An eukaryotic translation initiation factor 3 complex that contains the PCI-domain protein eIF3e.

Identifier: GO:0071540
Synonyms: eIF3e-containing eukaryotic translation initiation factor 3 complex
Parent terms: is a eukaryotic translation initiation factor 3 complex
Aspect: cellular component
Evidence codes: IBA biological aspect of ancestor; IDA direct assay; IEA electronic annotation

Genes annotated directly (8):
- int6 (translation initiation factor): part of, IDA PMID:19061185; IBA; IEA
- moe1 (translation initiation factor eIF3d): part of, IDA PMID:19061185
- sum1 (translation initiation factor eIF3i): part of, IDA PMID:19061185
- tif301 (translation initiation factor eIF3 core subunit a): part of, IDA PMID:19061185; IBA
- tif302 (translation initiation factor eIF3 core subunit b): part of, IDA PMID:19061185
- tif303 (translation initiation factor eIF3 core subunit c): part of, IDA PMID:19061185
- tif306 (translation initiation factor eIF3f): part of, IDA PMID:19061185
- tif307 (translation initiation factor eIF3 core subunit g): part of, IDA PMID:19061185
